# rachis morphology variant WBPhenotype:0001940

Organism: Caenorhabditis elegans
Source: WormEnrichr library Phenotypes WormBase 2018
Set type: genes associated with a phenotype

Genes (297):
kars-1, F32D8.5, pas-5, eftu-2, gei-4, ubq-2, F26C11.3, pigb-1, adr-1, cbp-1, atad-3, rpl-39, txdc-9, eif-3.C, T26G10.1, F55B11.2, erh-2, hsp-1, C37C3.2, rpb-11, rps-27A, F37C12.14, rps-15, rpsa-1, cars-1,
air-1, atp-3, vha-10, rig-6, nhr-112, apc-17, csn-6, snr-2, T01C3.11, plk-1, cogc-4, dlc-1, uaf-2, rps-9, thoc-2, rps-6, T04A8.7, lin-45, mrg-1, F32D8.13, teg-4, prp-4, prp-8, dut-1, rps-2,
egg-5, tba-1, pod-1, Y51H7C.41, ifet-1, nspb-4, rpn-3, snr-5, stt-3, snr-7, utp-14, ppk-1, abcf-1, spk-1, ccf-1, tads-1, mog-7, eef-1A.1, ran-2, rps-3A, kin-18, uri-1, cdc-26, tbg-1, pbs-7,
rps-11, mcm-6, rnr-2, Y75B12A.1, vha-13, lars-1, aps-3, pbs-1, oma-1, C56A3.9, tag-335, kdp-1, byn-1, tkr-3, pbs-3, ZK686.3, his-57, rpl-10a, rpc-2, paa-1, C56A3.10, hel-1, pars-1, asb-1, pbs-5,
bath-44, emb-1, T07G12.8, snr-6, his-65, npp-7, lpd-5, sca-1, Y57E12AL.6, F59C6.12, plrg-1, pbs-2, F40H6.6, egg-4, rpc-25, bcas-2, rps-17, rps-28, Y48G8AL.7, F21D12.2, ctps-1, wee-1.3, nspb-3, rpl-31, egg-3,
mrpl-47, pas-3, F22G12.3, rpl-17, let-502, atp-1, ran-1, zmp-2, nspb-2, tost-1, bud-13, tpxl-1, his-68, eef-2, rps-13, eif-3.I, E03H4.8, ins-17, pas-6, dhc-3, rpl-23A.2, vab-15, rps-24, rpt-3, syf-3,
ima-3, pas-4, Y51A2A.4, gld-2, T07A9.14, ints-4, lsm-5, F48G7.5, cct-4, rps-21, hmg-3, rpl-15, rpl-26, noah-2, gars-1, unc-32, Y54H5A.2, Y73B3A.18, C02F5.12, noca-1, pap-1, rps-18, rps-23, vtip-1, let-754,
nud-1, ccm-3, R09E10.6, gld-1, eef-1G, R186.3, pgm-3, fars-1, rpl-23, rmd-1, rpt-1, C14C11.4, ubq-1, W02A11.6, clec-208, npp-10, Y54F10AR.1, erfa-3, pbs-6, nars-1, Y57G7A.5, rpl-12, rpn-7, uba-1, lpd-2,
dad-1, gck-1, eif-3.D, R186.8, arp-11, rps-12, ykt-6, cdc-25.1, gld-3, dvc-1, dhc-1, his-47, rpl-19, ral-1, prp-38, eif-2gamma, sna-3, lin-41, snr-4, eif-2beta, algn-2, ucr-1, iff-1, eif-3.E, Y73B3A.9,
rars-1, grl-10, skp-1, rps-20, F35C5.3, rpb-2, hsp-4, let-70, lam-1, sec-5, spg-7, his-61, atp-4, ify-1, F10E7.3, efr-3, rps-26, D2005.1, rpl-24, Y39B6A.49, cogc-2, rpn-1, cars-2, rpn-2, cgh-1,
K07F5.14, cdk-1, timm-23, mfsd-13.2, rga-3, vha-12, nol-56, rps-19, erfa-1, ptc-2, pitp-1, fem-3, rpt-4, dars-1, nspb-5, F59H6.3, atln-1, syx-18, trd-1, T11G6.5, rps-16, rps-29, vha-1, vps-4, czw-1,
fbxa-215, cpsf-1, imb-3, rplp-0, nspb-1, T02H6.11, mog-5, rpl-7A, mup-4, vps-45, rps-3, ndub-10, sqt-1, cap-1, ptc-1, eif-1, pcf-11, trcs-2, rab-8, eif-2Bdelta, apc-11, sftb-1
